Organism: Homo sapiens
Source: miEAA, miRWalk GO mature

microRNAs (79):
hsa-let-7a-5p hsa-let-7b-5p hsa-miR-1-3p hsa-miR-101-3p hsa-miR-103a-3p hsa-miR-107 hsa-miR-10b-5p hsa-miR-124-3p hsa-miR-125b-5p hsa-miR-128-3p hsa-miR-130b-3p hsa-miR-130b-5p hsa-miR-136-5p hsa-miR-140-3p hsa-miR-141-3p hsa-miR-143-3p hsa-miR-144-3p hsa-miR-148a-3p hsa-miR-153-3p hsa-miR-155-5p hsa-miR-15a-5p hsa-miR-15b-5p hsa-miR-16-5p hsa-miR-17-5p hsa-miR-181a-5p
hsa-miR-181b-5p hsa-miR-181c-5p hsa-miR-181d-5p hsa-miR-182-5p hsa-miR-183-5p hsa-miR-186-5p hsa-miR-192-5p hsa-miR-193b-3p hsa-miR-194-5p hsa-miR-195-5p hsa-miR-196b-5p hsa-miR-19b-1-5p hsa-miR-19b-3p hsa-miR-200a-3p hsa-miR-200b-3p hsa-miR-200c-3p hsa-miR-204-5p hsa-miR-20a-5p hsa-miR-21-5p hsa-miR-215-5p hsa-miR-218-5p hsa-miR-23a-3p hsa-miR-24-2-5p hsa-miR-26a-5p hsa-miR-26b-5p
hsa-miR-27a-3p hsa-miR-296-5p hsa-miR-29a-3p hsa-miR-29b-3p hsa-miR-29c-3p hsa-miR-320a-3p hsa-miR-324-5p hsa-miR-335-5p hsa-miR-340-5p hsa-miR-34a-5p hsa-miR-34b-3p hsa-miR-34b-5p hsa-miR-34c-5p hsa-miR-365a-3p hsa-miR-375-3p hsa-miR-424-5p hsa-miR-429 hsa-miR-449a hsa-miR-451a hsa-miR-484 hsa-miR-489-3p hsa-miR-630 hsa-miR-652-3p hsa-miR-7-5p hsa-miR-744-5p
hsa-miR-877-3p hsa-miR-93-5p hsa-miR-96-5p hsa-miR-98-5p

microRNA set: GO0035265 organ growth
